Organism: Gallus gallus
Source: Gene Ontology annotations
Aspect: biological process
Evidence codes: IEA electronic annotation; ISS sequence or structural similarity

Genes annotated directly (2):
- A0A8V0XUV6: involved in, IEA
- TERF2IP (TERF2 interacting protein): involved in, ISS

Further genes annotated to more specific terms (1):
- TERF2 (telomeric repeat binding factor 2)

GO term: negative regulation of DNA recombination at telomere
Any process that stops, prevents, or reduces the frequency, rate or extent of genetic recombination within the telomere.
Identifier: GO:0048239
Synonyms: down regulation of telomeric recombination at telomere; down-regulation of telomeric recombination at telomere; downregulation of telomeric recombination at telomere; negative regulation of telomeric recombination at telomere; suppression of telomeric recombination at telomere
Parent terms: is a negative regulation of DNA recombination; is a regulation of DNA recombination at telomere
Child terms with annotated genes: negative regulation of telomere maintenance via recombination (1)
